GO term: oligodendrocyte progenitor proliferation
Species: Rattus norvegicus
Database: Gene Ontology annotations
Description: The multiplication or reproduction of oligodendrocyte progenitor cells by cell division, resulting in the expansion of their population. Oligodendrocyte progenitors give rise to oligodendrocytes, which form the insulating myelin sheath of axons in the central nervous system.
Identifier: GO:0070444
Synonyms: oligodendrocyte precursor proliferation
Parent terms: is a neural precursor cell proliferation; part of gliogenesis
Aspect: biological process
Evidence codes: IEA electronic annotation; ISO sequence orthology; ISS sequence or structural similarity

Genes annotated directly (2):
- Mios (meiosis regulator for oocyte development): involved in, IEA; ISO
- Adgrg1 (adhesion G protein-coupled receptor G1): involved in, ISS; ISO
